Organism: Homo sapiens
Source: ChEA3 tissue library, urinary
Content: genes co-expressed with the factor in samples of this tissue

Co-expressed genes (300):
FOXP4, PTMS, ATN1, ZNF76, RAB11B, TCEA2, MLLT1, HMG20B, FIZ1, ZNF467, SLC22A17, RING1, PCSK4, ERF, XAB2, PPP1R12C, ZNF358, CRTC1, ARAF, KAT5, PTOV1, SDR39U1, ZNF362, SEMA6C, INPPL1,
ZNF580, BTBD2, SSBP3, CCDC61, ZDHHC1, ATP6V0C, TBKBP1, CTSF, PTPN23, RFX1, DTX3, PCIF1, CLSTN3, SPPL2B, CCDC92, MBD6, ENKD1, PALM, PHF1, PABPN1, RUSF1, USF2, RPL28, PAX2, VPS37D,
SPSB3, PCED1A, UBALD1, CTXN1, CLASRP, SAXO4, ELFN1, GDI1, HYI, SOX12, AC009336.19, TRPT1, CTDSP1, RFNG, MT-ND1, DNAJC4, ZNF579, LRCH4, SMO, ACP2, ZSCAN1, PRR36, PRSS50, TMEM94, DRC4,
OTUD5, HDAC6, HOXC10, DCAF15, UBXN6, RARA, MED16, TLE5, SLC27A3, RNF167, CD81, MAP2K7, MED25, INTS15, ZSCAN18, MEF2B, C20orf96, RXRB, FLOT1, RHOT2, SLC2A4RG, SEMA3B, SUGP1, GPX4, H1-10,
GRIK5, YJU2B, SCNN1D, TMEM259, INAFM1, JUND, ZNF513, TAF1C, HOXD4, HOXD9, PPIL2, UBXN11, KLC4, SSBP4, HOXC4, NHERF2, EBF4, DMPK, MAPKAPK2, MIDN, WASHC1, CASKIN2, NRXN2, SF1, PRKCSH,
TRIR, WBP1, SIX5, ATG4B, LDOC1, PCDHGC3, DXO, BCAM, AGPAT1, ATAT1, PIGQ, UCKL1, EVL, ZNF653, SLC29A2, WDTC1, ST6GALNAC4P1, ARHGAP33, TAF6L, HEXD, ACTR1B, SH2B1, RTL8C, ACADVL, SNRNP70,
SYNGAP1, SLC25A6, ZNF517, NECTIN2, LMF2, FGD1, KCNC3, FO538757.1, APBB3, LRRC56, ZNF446, SORBS3, NAB2, MAPK8IP1, CADM4, AGER, HNRNPUL2, SH3GL1P3, RNF44, WDR6, WBP2, LRRC75B, DALRD3, USP20, FITM1,
WASH7P, SMARCA4, CLCN7, GSK3A, GET3, DDAH2, IRF3, PIANP, NXF1, PATZ1, NPEPL1, PBX2, PMM1, SIRT3, TEAD2, RHPN1, LRRC4B, OXER1, TRAPPC1, GGT7, NOP53, HOXB5, AL513523.1, AL513523.2, CCDC102A,
AKAP8L, FZR1, ODAD4, PRKACA, BRPF3, GTPBP6, RTL5, RP11-793H13.10, VASN, TMEM175, SLC26A10P, CIZ1, REC8, SRF, UQCRC1, MDK, DBN1, ULK1, CPSF1, COPE, CCDC106, PKDCC, NLGN2, GPR108, FGF17,
UNK, ANO8, PACS2, SIN3B, SMARCD3, MAGED4B, FBRSL1, NDUFV1, PEX14, EVI5L, COL26A1, NINL, GLI1, CDK20, CRIP2, HSPA12B, PPP1R16A, HOXC6, NPIPB11, ROGDI, ZER1, TSC2, ZNF865, XRCC1, ADGRL1,
MIB2, ECSIT, SHARPIN, SF3A2, APBB1, TJAP1, MEX3A, DHPS, SAT2, MT-ATP6, CNTROB, RNF208, IP6K2, RP11-231C14.4, IFT140, NPRL3, ADAMTS10, ECH1, ING4, LLGL2, PIAS4, TYK2, SLC25A23, GLIS2, ZNF444,
GAL3ST3, PLEKHA4, DENND6B, SRRT, QTRT1, FBN3, SYVN1, ZMIZ2, ARHGAP39, ARMC7, SART1, MAMSTR, RANBP3, MLF2, FAM156B, GRINA, B4GALNT4, BRSK1, ATP13A1, CXXC1, SCYL1, RAB3IL1, TEX264, BRAT1, RNF31

Transcription factor: PCGF2 (polycomb group ring finger 2)
